# nuclear-transcribed mRNA catabolic process, non-stop decay

Organism: Rattus norvegicus
Source: Gene Ontology annotations
Aspect: biological process
Evidence codes: IBA biological aspect of ancestor; IEA electronic annotation; ISO sequence orthology; ISS sequence or structural similarity

The chemical reactions and pathways resulting in the breakdown of the transcript body of a nuclear-transcribed mRNA that is lacking a stop codon.

Genes annotated directly (5):
- Angel1 (angel homolog 1): involved in, ISS; ISO
- N4bp2 (NEDD4 binding protein 2): involved in, IEA; ISO
- Skic2 (SKI2 subunit of superkiller complex): involved in, ISO
- Exosc1 (exosome component 1): involved in, IBA
- Pelo (pelota mRNA surveillance and ribosome rescue factor): involved in, IEA

Identifier: GO:0070481
Synonyms: non-stop decay; non-stop mRNA decay; nonstop mRNA decay; nuclear-transcribed mRNA breakdown, non-stop decay; nuclear-transcribed mRNA catabolism, non-stop decay; nuclear-transcribed mRNA degradation, non-stop decay
Parent terms: is a nuclear-transcribed mRNA catabolic process
